microRNA: rno-miR-741-5p
Species: Rattus norvegicus
Database: miRDB v6.0
Method: targets predicted by MirTarget, scored from 50 to 100; a score above 80 is most likely real

Predicted targets, score 80 to 90 (50):
- Tmem38b (transmembrane protein 38B)
- Cnih2 (cornichon family AMPA receptor auxiliary protein 2)
- Mims1 (mitochondrial inner membrane scaffold 1)
- Tspan2 (tetraspanin 2)
- Polb (DNA polymerase beta)
- Zfp518a (zinc finger protein 518A)
- Ccdc82 (coiled-coil domain containing 82)
- Elac1 (elaC ribonuclease Z 1)
- Cdk12 (cyclin-dependent kinase 12)
- Sncb (synuclein, beta)
- Rlig1 (RNA 5'-phosphate and 3'-OH ligase 1)
- Nek2 (NIMA-related kinase 2)
- Zbtb1 (zinc finger and BTB domain containing 1)
- Erp44 (endoplasmic reticulum protein 44)
- Sim1 (SIM bHLH transcription factor 1)
- Dclre1a (DNA cross-link repair 1A)
- Kdm5b (lysine demethylase 5B)
- B4galt6 (beta-1,4-galactosyltransferase 6)
- Naa30 (N(alpha)-acetyltransferase 30, NatC catalytic subunit)
- Cacnb2 (calcium voltage-gated channel auxiliary subunit beta 2)
- Wdr44 (WD repeat domain 44)
- Slco1a1 (solute carrier organic anion transporter family, member 1a1)
- Slc4a4 (solute carrier family 4 member 4)
- Map1b (microtubule-associated protein 1B)
- Tent4a (terminal nucleotidyltransferase 4A)
- B3galt2 (Beta-1,3-galactosyltransferase 2)
- Rhag (Rh-associated glycoprotein)
- Alkal2 (ALK and LTK ligand 2)
- Zfp451 (zinc finger protein 451)
- Ctsh (cathepsin H)
- Erap1 (endoplasmic reticulum aminopeptidase 1)
- Wiz (WIZ zinc finger)
- Hoxb7 (homeo box B7)
- Dsc2 (desmocollin 2)
- Sbno2 (strawberry notch homolog 2)
- Enoph1 (enolase-phosphatase 1)
- Zfp583 (zinc finger protein 583)
- Rhot1 (ras homolog family member T1)
- Atosa (atos homolog A)
- Jmjd1c (jumonji domain containing 1C)
- Gabra1 (gamma-aminobutyric acid type A receptor subunit alpha 1)
- Zfp746 (zinc finger protein 746)
- Lin54 (lin-54 DREAM MuvB core complex component)
- Nr2f1 (nuclear receptor subfamily 2, group F, member 1)
- Gpatch4 (G patch domain containing 4)
- Ms4a2 (membrane spanning 4-domains A2)
- Scn2a (sodium voltage-gated channel alpha subunit 2)
- Ccdc32 (coiled-coil domain containing 32)
- Mbnl2 (muscleblind-like splicing regulator 2)
- Vkorc1 (vitamin K epoxide reductase complex, subunit 1)

Predicted targets, score 90 to 100 (28):
Tmem135, Hbegf, Gulp1, Arfgef1, Vldlr, Plau, Plpp1, Csn2, Hyal5, Scn9a, Wnt3, Arid4a, Hif1a, Twf1, Ttc4, Dnaaf1, Syf2, Trim9, Pspc1, En2, Lix1l, Sdc2, Cdh11, Ythdf1, Gria2,
Grb2, Ahcyl2, Rfx6

Transcript models since retired from RefSeq, score 80 or more (1):
- NM_173098
